Set: Cancer Stem cell:Liver
Species: Homo sapiens
Database: Enrichr library CellMarker Augmented 2021
Set type: marker genes of a cell type
Resource: http://biocc.hrbmu.edu.cn/CellMarker/

Genes (17):
DCLK1, AFP, PROM1, POU5F1, CD24, SOX9, CTNNB1, CD44, NCAM1, SOX2, ICAM1, ANPEP, TRO, THY1, EPCAM, GPC3, KLF8
